Organism: Streptococcus pyogenes
Source: iModulonDB, dataset modulome
Method: independent component analysis of an RNA expression compendium
Expression variance explained: 3.52%

Member genes:
- mez_1 (SP5448_05425): malate dehydrogenase [Energy production and conversion]
- maeN (SP5448_05430): malate permease [Energy production and conversion]
- SP5448_05795: hypothetical protein [Function unknown]
- hutI (SP5448_08955): imidazolonepropionase [Secondary metabolites biosynthesis, transport and catabolism]
- hutU (SP5448_08960): urocanate hydratase [Amino acid transport and metabolism]
- ftcD (SP5448_08965): glutamate formiminotransferase [Amino acid transport and metabolism]
- fchA (SP5448_08970): sugar ABC transporter substrate-binding protein [Amino acid transport and metabolism]
- fhs_2 (SP5448_08975): formate--tetrahydrofolate ligase [Nucleotide transport and metabolism]
- hutD (SP5448_08980): hypothetical protein [Function unknown]
- steT (SP5448_08985): amino acid permease [Amino acid transport and metabolism]
- hutH (SP5448_08990): histidine ammonia-lyase [Coenzyme transport and metabolism]

iModulon: CcpA-1 iModulon
Regulator: CcpA
Category: Uncharacterized
Overlap with the known regulon: precision 0%, recall 0%
